Structure: vm1
Species: Caenorhabditis elegans
Database: WormBase anatomy annotations
Description: Vulval muscle 1
Identifier: WBbt:0004850
Parent terms: is a vulval muscle, type 1

Genes expressed here (10):
- ace-1 (Acetylcholinesterase 1): WBPaper00003620
- arrd-15 (Arrestin C-terminal-like domain-containing protein;Arrestin domain-containing protein 15): WBPaper00002318
- dhrr-1 (G_PROTEIN_RECEP_F2_4 domain-containing protein): WBPaper00002318
- egl-15 (Myoblast growth factor receptor egl-15;receptor protein-tyrosine kinase): WBPaper00005080
- F44B9.2 (uncharacterized protein): WBPaper00005281
- fbxl-4 (F-box domain-containing protein): WBPaper00005281
- gly-18 (GLYcosylation related): WBPaper00005030
- lido-8 (LIn-8 Domain containing): uncertain, WBPaper00027104
- nud-2 (Protein nud-2): uncertain, WBPaper00005281
- unc-53 (Adapter protein unc-53;Calponin-homology (CH) domain-containing protein): WBPaper00005353

Genes expressed here: WBPaper00027104 (7):
M60.6, cdh-4, dhs-5, npr-16, rbc-1, ergi-3, rev-1
